Set: sox4
Organism: Homo sapiens
Source: Harmonizome dataset GeneRIF Biological Term Annotations
Set type: biological term
Association: gene-biological term associations from literature-supported statements describing functions of genes
Measurement: association by literature curation
SRY (sex determining region Y)-box 4. This intronless gene encodes a member of the SOX (SRY-related HMG-box) family of transcription factors involved in the regulation of embryonic development and in the determination of the cell fate. The encoded protein may act as a transcriptional regulator after forming a protein complex with other proteins, such as syndecan binding protein (syntenin). The protein may function in the apoptosis pathway leading to cell death as well as to tumorigenesis and may mediate downstream effects of parathyroid hormone (PTH) and PTH-related protein (PTHrP) in bone development. The solution structure has been resolved for the HMG-box of a similar mouse protein. [provided by RefSeq, Jul 2008] (NCBI Entrez Gene Database, 6659)

Genes (30):
- BBC3 (BCL2 binding component 3)
- CEBPA (CCAAT enhancer binding protein alpha)
- CREB1 (cAMP responsive element binding protein 1)
- CSNK2A1 (casein kinase 2 alpha 1)
- CTNNB1 (catenin beta 1)
- DICER1 (dicer 1, ribonuclease III)
- EGFR (epidermal growth factor receptor)
- ERG (ETS transcription factor ERG)
- FOSL2 (FOS like 2, AP-1 transcription factor subunit)
- GALNT1 (polypeptide N-acetylgalactosaminyltransferase 1)
- GJA1 (gap junction protein alpha 1)
- HDAC8 (histone deacetylase 8)
- HIF1A (hypoxia inducible factor 1 subunit alpha)
- ID4 (inhibitor of DNA binding 4)
- JUP (junction plakoglobin)
- MIR129-1 (microRNA 129-1)
- MIR129-2 (microRNA 129-2)
- MIR30A (microRNA 30a)
- NCAM1 (neural cell adhesion molecule 1)
- POU5F1 (POU class 5 homeobox 1)
- SDCBP (syndecan binding protein)
- SOX2 (SRY-box transcription factor 2)
- SOX4 (SRY-box transcription factor 4)
- SPARC (secreted protein acidic and cysteine rich)
- SUMO1 (small ubiquitin like modifier 1)
- TBX3 (T-box transcription factor 3)
- TCF7L2 (transcription factor 7 like 2)
- TGFBI (transforming growth factor beta induced)
- TP53 (tumor protein p53)
- UBE2I (ubiquitin conjugating enzyme E2 I)
